Organism: Homo sapiens
Source: Harmonizome dataset DISEASES Text-mining Gene-Disease Association Evidence Scores
Set type: disease
Association: gene-disease associations from automated text-mining of biomedical literature
Measurement: association by text-mining

Genes (29):
ASRGL1, RUNX1T1, PBX1, CD74, CD7, CR1, CD33, TCF3, CDA, FTH1, FTL, TJP1, CDKN2B, CD19, KMT2A, LYZ, NCAM1, CXCR2, CD24, CD34, PTPRC, DHFR, CBS, FUT4, TIMP2,
RAPGEF1, B2M, PTPN11, SPP1

Gene set: central nervous system leukemia
A hematologic cancer located_in the central nervous system. (Human Disease Ontology, DOID_12969)
